MP:0001829 increased activated T cell number
Mus musculus, Enrichr library MGI Mammalian Phenotype 2017

Set type: genes associated with a phenotype

Genes (18):
- Ccr6 (C-C motif chemokine receptor 6)
- Cd274 (CD274 antigen)
- Dusp10 (dual specificity phosphatase 10)
- Foxp3 (forkhead box P3)
- Grap2 (GRB2-related adaptor protein 2)
- Havcr1 (hepatitis A virus cellular receptor 1)
- Il2 (interleukin 2)
- Il6st (interleukin 6 signal transducer)
- Lat (linker for activation of T cells)
- Lck (lck proto-oncogene, Src family tyrosine kinase)
- Ndfip1 (Nedd4 family interacting protein 1)
- Nfatc2 (nuclear factor of activated T cells, cytoplasmic, calcineurin dependent 2)
- Nfkbia (nuclear factor of kappa light polypeptide gene enhancer in B cells inhibitor, alpha)
- Nlrp3 (NLR family, pyrin domain containing 3)
- Rigi (RNA sensor RIG-I)
- Socs1 (suppressor of cytokine signaling 1)
- Tcra (T cell receptor alpha chain)
- Zap70 (zeta-chain (TCR) associated protein kinase)
